Organism: Homo sapiens
Source: Harmonizome dataset CCLE Cell Line Gene Mutation Profiles
Set type: cell line
Association: gene-cell line associations by mutation of gene in cell line
Measurement: gene mutation by hybrid capture sequencing

Genes (73):
ADAM17, ADAM28, AKAP12, AURKC, BCR, BTG1, CAD, CCNA1, CCR6, CDH1, CDK11B, CLTCL1, CXCL12, DACH1, DST, ECM1, EIF2AK4, EP300, EPHA5, EPHA6, EPHB6, EXT1, FER, FGFR3, FLI1,
FMN2, FN1, GPR87, GRIA3, GUCY2C, HNF1A, ILK, KALRN, KLK3, KLK7, LRP2, LZTR1, MAF, MAML3, MAP3K1, MAP3K14, MAPKAPK3, MARS1, NCAM1, NEK3, NFIA, NFKB1, NPM1, NPR1, NR1H2,
PAX3, PDK4, PGR, PIK3C2G, PRKDC, PRKG1, RAD50, RASGRF1, RECQL4, ROBO2, SGK2, STK25, STK31, TCERG1L, TEC, TGS1, TLK1, TMEM123, TRIO, TRPS1, VEGFC, VPS13B, XPO4

Set: EHEB
Human chronic B cell leukemia cell line;established from the peripheral blood of a 69-year-old woman with B-CLL (chronic lymphocytic leukemia) prior treatment by EBV-transformation in 1988; cell line may represent rather a B-lymphoblastoid cell line than a bona fide B-CLL cell line. (BRENDA Tissue and Enzyme Source Ontology, BTO_0003276)
